Organism: Homo sapiens
Source: Enrichr library Jensen COMPARTMENTS
Set type: proteins located in a subcellular compartment
Resource: http://compartments.jensenlab.org/

Genes (144):
ADAT2, AGRN, AK8, AKT1, ALB, ALDH1A2, ALX3, ARPP21, ATR, B4DKV0, BCAR1, BGLAP, BMP6, BTC, CBLN1, CD151, CD44, CD9, CDH1, CDX1, CITED1, CITED2, COL17A1, COL18A1, CXCL14,
DAG1, DCC, DCN, DDX41, DMD, DNAJB7, DST, ECM1, EDA, EGF, EPSTI1, ETV2, FBLN1, FBLN2, FBN1, FBN2, FDCSP, FGF2, FGF7, FLG, FNBP1, FSCN1, FSCN3, GATA4, GATA6,
GNPDA1, GPC2, HGF, HOXD3, HSPG2, INS, ITGA1, ITGA2, ITGA3, ITGA5, ITGA6, ITGA7, ITGB1, ITGB4, ITGB8, IVL, JAG1, KCNJ10, KRT14, KRT19, KRT8, LACRT, LAD1, LAMA1, LAMA2,
LAMA3, LAMA4, LAMB1, LAMC1, LGALS3, LMNA, LRPAP1, MAP2K7, MAPK3, MATN2, MED28, MMP1, MMP10, MMP14, MMP16, MMP19, MMP2, MMP20, MMP3, MMP7, MMP9, MRPL49, MS4A1, MUSK, NAA15,
NGF, NID1, NID2, NTN1, NUCLEOLIN, ODAM, PBK, PDE8A, PHYH, PLAU, PLEC, PLG, PSMC6, PTK2, PTPRO, PXN, QRSL1, REG3A, RIT1, RPSA, RRAS, RUNX2, SCGB1D1, SDC1, SEMA7A,
SLC9A1, SMC3, SOX10, SOX17, SOX7, SPARC, SRC, TDO2, TGFB1, THBS1, THBS2, TIMP2, TINAGL1, TNC, TNS1, TUBB4A, UTRN, VCL, VTN

Set: laminin-1 complex
